PSME1
Homo sapiens, miEAA, miRTarBase mature

microRNAs (6):
hsa-miR-421, hsa-miR-186-5p, hsa-miR-1-3p, hsa-miR-26b-5p, hsa-miR-324-5p, hsa-miR-331-3p
